no spontaneous movement
Mus musculus, Mouse Genome Informatics, Mammalian Phenotype annotations of single-gene genotypes

failure of neonates or embryos to initiate any voluntary or spontaneous change in position or posture, with or without external stimulus

Identifier: MP:0001404
Synonyms: failure to move
Parent terms: is a abnormal motor capabilities/coordination/movement

Genes whose perturbation gives this phenotype (125):
- Ache (acetylcholinesterase): Ache<em1(IMPC)Mbp>/Ache<+>; Ache<em1(IMPC)Mbp>/Ache<em1(IMPC)Mbp>
- Adamts1 (ADAM metallopeptidase with thrombospondin type 1 motif 1): Adamts1<em1(IMPC)Mbp>/Adamts1<+>; Adamts1<em1(IMPC)Mbp>/Adamts1<em1(IMPC)Mbp>
- Adgb (androglobin): Adgb<em1(IMPC)Mbp>/Adgb<+>; Adgb<em1(IMPC)Mbp>/Adgb<em1(IMPC)Mbp>
- Agpat2 (1-acylglycerol-3-phosphate O-acyltransferase 2): Agpat2<em1(IMPC)Ccpcz>/Agpat2<em1(IMPC)Ccpcz>
- Agrn (agrin): Agrn<tm3Jrs>/Agrn<tm3Jrs> PMID:10402191
- Ammecr1l (AMME chromosomal region gene 1-like): Ammecr1l<em1(IMPC)Kmpc>/Ammecr1l<+>; Ammecr1l<em1(IMPC)Kmpc>/Ammecr1l<em1(IMPC)Kmpc>
- Arhgap28 (Rho GTPase activating protein 28): Arhgap28<em1(IMPC)Mbp>/Arhgap28<em1(IMPC)Mbp>; Arhgap28<em1(IMPC)Mbp>/Arhgap28<+>
- Atg7 (autophagy related 7): Atg7<em1(IMPC)Ccpcz>/Atg7<em1(IMPC)Ccpcz>
- Atp1a2 (ATPase, Na+/K+ transporting, alpha 2 polypeptide): Atp1a2<tm2Kwk>/Atp1a2<tm2Kwk> PMID:15564586
- Bbip1 (BBSome interacting protein 1): Bbip1<em1(IMPC)Ccpcz>/Bbip1<em1(IMPC)Ccpcz>
- Bbs12 (Bardet-Biedl syndrome 12): Bbs12<em1(IMPC)Ccpcz>/Bbs12<em1(IMPC)Ccpcz>
- Birc6 (baculoviral IAP repeat-containing 6): Birc6<em1(IMPC)Ccpcz>/Birc6<em1(IMPC)Ccpcz>
- Cacna1s (calcium channel, voltage-dependent, L type, alpha 1S subunit): Cacna1s<mdg>/Cacna1s<mdg> PMID:14300096
- Cacna2d2 (calcium channel, voltage-dependent, alpha 2/delta subunit 2): Cacna2d2<em1(IMPC)Mbp>/Cacna2d2<+>; Cacna2d2<em1(IMPC)Mbp>/Cacna2d2<em1(IMPC)Mbp>
- Canx (calnexin): Canx<em1(IMPC)Ccpcz>/Canx<em1(IMPC)Ccpcz>
- Ccdc186 (coiled-coil domain containing 186): Ccdc186<em1(IMPC)Mbp>/Ccdc186<+>
- Ccdc25 (coiled-coil domain containing 25): Ccdc25<em1(IMPC)Mbp>/Ccdc25<em1(IMPC)Mbp>; Ccdc25<em1(IMPC)Mbp>/Ccdc25<+>
- Celsr1 (cadherin, EGF LAG seven-pass G-type receptor 1): Celsr1<em1(IMPC)Mbp>/Celsr1<em1(IMPC)Mbp>; Celsr1<em1(IMPC)Mbp>/Celsr1<+>
- Cep128 (centrosomal protein 128): Cep128<em1(IMPC)Kmpc>/Cep128<+>; Cep128<em1(IMPC)Kmpc>/Cep128<em1(IMPC)Kmpc>
- Cep290 (centrosomal protein 290): Cep290<em1(IMPC)Mbp>/Cep290<em1(IMPC)Mbp>; Cep290<em1(IMPC)Mbp>/Cep290<+>
- Cfap206 (cilia and flagella associated protein 206): Cfap206<em1(IMPC)Mbp>/Cfap206<em1(IMPC)Mbp>; Cfap206<em1(IMPC)Mbp>/Cfap206<+>
- Chmp2b (charged multivesicular body protein 2B): Chmp2b<em1(IMPC)Mbp>/Chmp2b<em1(IMPC)Mbp>; Chmp2b<em1(IMPC)Mbp>/Chmp2b<+>
- Chrng (cholinergic receptor, nicotinic, gamma polypeptide): Chrng<tm2(Chrne)Vwi>/Chrng<tm2(Chrne)Vwi> PMID:21305030
- Clasp1 (CLIP associating protein 1): Clasp1<em1(IMPC)Mbp>/Clasp1<em1(IMPC)Mbp>; Clasp1<em1(IMPC)Mbp>/Clasp1<+>
- Cluh (clustered mitochondria homolog): Cluh<em1(IMPC)Ccpcz>/Cluh<em1(IMPC)Ccpcz>
- Cnpy2 (canopy FGF signaling regulator 2): Cnpy2<em1(IMPC)Wtsi>/Cnpy2<em1(IMPC)Wtsi>
- Cst6 (cystatin E/M): Cst6<em1(IMPC)Ccpcz>/Cst6<em1(IMPC)Ccpcz>
- Cyb5b (cytochrome b5 type B): Cyb5b<tm1b(EUCOMM)Hmgu>/Cyb5b<+>; Cyb5b<tm1b(EUCOMM)Hmgu>/Cyb5b<tm1b(EUCOMM)Hmgu>
- Dazap1 (DAZ associated protein 1): Dazap1<em1(IMPC)Ccpcz>/Dazap1<em1(IMPC)Ccpcz>
- Dbn1 (drebrin 1): Dbn1<tm1b(KOMP)Wtsi>/Dbn1<tm1b(KOMP)Wtsi>
- Dhcr7 (7-dehydrocholesterol reductase): Dhcr7<tm1Gst>/Dhcr7<tm1Gst> PMID:15005800
- Dhrs7b (dehydrogenase/reductase 7B): Dhrs7b<em1(IMPC)Mbp>/Dhrs7b<em1(IMPC)Mbp>; Dhrs7b<em1(IMPC)Mbp>/Dhrs7b<+>
- Dll1 (delta like canonical Notch ligand 1): Dll1<tm1Gos>/Dll1<tm2Gos> PMID:17194759
- Dnaja2 (DnaJ heat shock protein family (Hsp40) member A2): Dnaja2<em1(IMPC)Mbp>/Dnaja2<em1(IMPC)Mbp>; Dnaja2<em1(IMPC)Mbp>/Dnaja2<+>
- Dpp9 (dipeptidylpeptidase 9): Dpp9<em1(IMPC)Ccpcz>/Dpp9<em1(IMPC)Ccpcz>
- Dpy19l1 (dpy-19 like C-mannosyltransferase 1): Dpy19l1<em1(IMPC)Mbp>/Dpy19l1<+>; Dpy19l1<em1(IMPC)Mbp>/Dpy19l1<em1(IMPC)Mbp>
- Drc2 (dynein regulatory complex subunit 2): Ccdc65<em1(IMPC)Mbp>/Ccdc65<+>; Ccdc65<em1(IMPC)Mbp>/Ccdc65<em1(IMPC)Mbp>
- Dtx4 (deltex 4, E3 ubiquitin ligase): Dtx4<em1(IMPC)Ccpcz>/Dtx4<em1(IMPC)Ccpcz>
- E2f3 (E2F transcription factor 3): E2f3<tm1b(KOMP)Wtsi>/E2f3<+>; E2f3<tm1b(KOMP)Wtsi>/E2f3<tm1b(KOMP)Wtsi>
- Ebf1 (early B cell factor 1): Ebf1<em1(IMPC)Mbp>/Ebf1<+>; Ebf1<em1(IMPC)Mbp>/Ebf1<em1(IMPC)Mbp>
- Ebf2 (early B cell factor 2): Ebf2<em1(IMPC)Mbp>/Ebf2<em1(IMPC)Mbp>; Ebf2<em1(IMPC)Mbp>/Ebf2<+>
- Edem3 (ER degradation enhancer, mannosidase alpha-like 3): Edem3<tm1b(EUCOMM)Hmgu>/Edem3<+>; Edem3<tm1b(EUCOMM)Hmgu>/Edem3<tm1b(EUCOMM)Hmgu>
- Enkur (enkurin, TRPC channel interacting protein): Enkur<em1(IMPC)Mbp>/Enkur<em1(IMPC)Mbp>; Enkur<em1(IMPC)Mbp>/Enkur<+>
- Erbb3 (erb-b2 receptor tyrosine kinase 3): Erbb3<tm1Cbm>/Erbb3<tm1Cbm> PMID:9338783; Erbb3<tm2Cbm>/Erbb3<tm2Cbm> PMID:9338783
- Faf2 (Fas associated factor family member 2): Faf2<em1(IMPC)Mbp>/Faf2<+>
- Fbxo45 (F-box protein 45): Fbxo45<tm1Kei>/Fbxo45<tm1Kei> PMID:19398581
- Fgf3 (fibroblast growth factor 3): Fgf3<tm4b(EUCOMM)Hmgu>/Fgf3<tm4b(EUCOMM)Hmgu>
- Fgfrl1 (fibroblast growth factor receptor-like 1): Fgfrl1<tm1True>/Fgfrl1<tm1True> PMID:17986259
- Fkbp4 (FK506 binding protein 4): Fkbp4<em1(IMPC)Mbp>/Fkbp4<em1(IMPC)Mbp>; Fkbp4<em1(IMPC)Mbp>/Fkbp4<+>
- Fos (Fos proto-oncogene, AP-1 transcription factor subunit): Fos<em1(IMPC)Mbp>/Fos<+>; Fos<em1(IMPC)Mbp>/Fos<em1(IMPC)Mbp>
- Foxg1 (forkhead box G1): Foxg1<tm1M>/Foxg1<tm1M> PMID:7605629
- Foxn4 (forkhead box N4): Foxn4<em1(IMPC)Ccpcz>/Foxn4<em1(IMPC)Ccpcz>
- Fubp1 (far upstream element (FUSE) binding protein 1): Fubp1<em1(IMPC)Mbp>/Fubp1<+>
- Gdf6 (growth differentiation factor 6): Gdf6<em1(IMPC)Ccpcz>/Gdf6<em1(IMPC)Ccpcz>
- Gid8 (GID complex subunit 8): Gid8<em1(IMPC)J>/Gid8<em1(IMPC)J>; Gid8<em1(IMPC)J>/Gid8<+>
- Gm5148 (predicted gene 5148): Gm5148<em1(IMPC)Ccpcz>/Gm5148<em1(IMPC)Ccpcz>
- Gnas (GNAS complex locus): Gnas<tm1Lsw>/Gnas<+> PMID:9671744
- Gnptab (N-acetylglucosamine-1-phosphate transferase, alpha and beta subunits): Gnptab<em1(IMPC)Mbp>/Gnptab<em1(IMPC)Mbp>; Gnptab<em1(IMPC)Mbp>/Gnptab<+>
- Hdac2 (histone deacetylase 2): Hdac2<em1(IMPC)Kmpc>/Hdac2<em1(IMPC)Kmpc>; Hdac2<em1(IMPC)Kmpc>/Hdac2<+>
- Hdac4 (histone deacetylase 4): Hdac4<em1(IMPC)Ccpcz>/Hdac4<em1(IMPC)Ccpcz>
- Hhatl (hedgehog acyltransferase-like): Hhatl<em1(IMPC)Mbp>/Hhatl<em1(IMPC)Mbp>; Hhatl<em1(IMPC)Mbp>/Hhatl<+>
- Hmox1 (heme oxygenase 1): Hmox1<em1(IMPC)Mbp>/Hmox1<+>; Hmox1<em1(IMPC)Mbp>/Hmox1<em1(IMPC)Mbp>
- Hpdl (4-hydroxyphenylpyruvate dioxygenase-like): Hpdl<em1(IMPC)Mbp>/Hpdl<em1(IMPC)Mbp>; Hpdl<em1(IMPC)Mbp>/Hpdl<+>
- Htra2 (HtrA serine peptidase 2): Htra2<tm1.2Hohj>/Htra2<tm1.2Hohj> PMID:25531304
- Hycc1 (hyccin PI4KA lipid kinase complex subunit 1): Hycc1<em1(IMPC)Ccpcz>/Hycc1<em1(IMPC)Ccpcz>
- Ift56 (intraflagellar transport 56): Ift56<em1(IMPC)J>/Ift56<em1(IMPC)J>; Ift56<em1(IMPC)J>/Ift56<+>
- Ilf3 (interleukin enhancer binding factor 3): Ilf3<tm1Pnk>/Ilf3<tm1Pnk> PMID:15746098
- Ipo7 (importin 7): Ipo7<em1(IMPC)Mbp>/Ipo7<+>
- Jak3 (Janus kinase 3): Jak3<em1(IMPC)Mbp>/Jak3<+>; Jak3<em1(IMPC)Mbp>/Jak3<em1(IMPC)Mbp>
- Katnip (katanin interacting protein): Katnip<em1(IMPC)Mbp>/Katnip<+>; Katnip<em1(IMPC)Mbp>/Katnip<em1(IMPC)Mbp>
- Kpna2 (karyopherin subunit alpha 2): Kpna2<em1(IMPC)Mbp>/Kpna2<em1(IMPC)Mbp>; Kpna2<em1(IMPC)Mbp>/Kpna2<+>
- Lgr5 (leucine rich repeat containing G protein coupled receptor 5): Lgr5<em1(IMPC)Kmpc>/Lgr5<+>; Lgr5<em1(IMPC)Kmpc>/Lgr5<em1(IMPC)Kmpc>
- Lhx5 (LIM homeobox protein 5): Lhx5<em1(IMPC)Ccpcz>/Lhx5<em1(IMPC)Ccpcz>
- Lmod3 (leiomodin 3 (fetal)): Lmod3<em1(IMPC)Mbp>/Lmod3<em1(IMPC)Mbp>; Lmod3<em1(IMPC)Mbp>/Lmod3<+>
- Lrp4 (low density lipoprotein receptor-related protein 4): Lrp4<mitt>/Lrp4<mitt> PMID:17119023; Lrp4<mte>/Lrp4<mte> PMID:17119023
- Ltn1 (listerin E3 ubiquitin protein ligase 1): Ltn1<tm1b(EUCOMM)Hmgu>/Ltn1<tm1b(EUCOMM)Hmgu>
- Mab21l2 (mab-21-like 2): Mab21l2<em1(IMPC)Mbp>/Mab21l2<+>
- Mapk6 (mitogen-activated protein kinase 6): Mapk6<em1(IMPC)Mbp>/Mapk6<em1(IMPC)Mbp>; Mapk6<em1(IMPC)Mbp>/Mapk6<+>
- Musk (muscle, skeletal, receptor tyrosine kinase): Musk<tm1Gdy>/Musk<tm1Gdy> PMID:8653786
- Mycn (Mycn proto-oncogene, bHLH transcription factor): Mycn<tm1Jrt>/Mycn<tm1Jrt> PMID:1577267
- Myog (myogenin): Myog<tm1Whk>/Myog<tm1Whk> PMID:8393145; Myog<tm1Whk>/Myog<tm1Whk> PMID:10696067
- Nbea (neurobeachin): Nbea<Gt(RRK418)Byg>/Nbea<Gt(RRK418)Byg> PMID:19723784; Nbea<Tg(GH1)240BNec>/Nbea<Tg(GH1)240BNec> PMID:15071111
- Ncoa2 (nuclear receptor coactivator 2): Ncoa2<em1(IMPC)Mbp>/Ncoa2<+>; Ncoa2<em1(IMPC)Mbp>/Ncoa2<em1(IMPC)Mbp>
- Npas3 (neuronal PAS domain protein 3): Npas3<tm1b(KOMP)Wtsi>/Npas3<+>; Npas3<tm1b(KOMP)Wtsi>/Npas3<tm1b(KOMP)Wtsi>
- Nrg1 (neuregulin 1): Nrg1<tm1Lwr>/Nrg1<tm1Lwr> PMID:10707974
- Nxn (nucleoredoxin): Nxn<tm1b(EUCOMM)Wtsi>/Nxn<tm1b(EUCOMM)Wtsi>
- Olig2 (oligodendrocyte transcription factor 2): Olig2<tm1Rth>/Olig2<tm1Rth> PMID:11955448
- Pex39 (peroxisomal biogenesis factor 39): Pex39<em1(IMPC)Mbp>/Pex39<em1(IMPC)Mbp>; Pex39<em1(IMPC)Mbp>/Pex39<+>
- Pgap6 (post-glycosylphosphatidylinositol attachment to proteins 6): Pgap6<em1(IMPC)Mbp>/Pgap6<+>
- Phgdh (3-phosphoglycerate dehydrogenase): Phgdh<tm1b(KOMP)Wtsi>/Phgdh<+>
- Pkdcc (protein kinase domain containing, cytoplasmic): Pkdcc<em1(IMPC)Mbp>/Pkdcc<em1(IMPC)Mbp>; Pkdcc<em1(IMPC)Mbp>/Pkdcc<+>
- Polrmt (polymerase (RNA) mitochondrial (DNA directed)): Polrmt<em1(IMPC)Mbp>/Polrmt<+>
- Prkab1 (protein kinase, AMP-activated, beta 1 non-catalytic subunit): Prkab1<tm1b(KOMP)Wtsi>/Prkab1<tm1b(KOMP)Wtsi>
- Rbm48 (RNA binding motif protein 48): Rbm48<em1(IMPC)J>/Rbm48<+>
- Reln (reelin): Reln<em1(IMPC)Mbp>/Reln<+>; Reln<em1(IMPC)Mbp>/Reln<em1(IMPC)Mbp>
- Resf1 (retroelement silencing factor 1): Resf1<em1(IMPC)Mbp>/Resf1<em1(IMPC)Mbp>; Resf1<em1(IMPC)Mbp>/Resf1<+>
- Rnf19b (ring finger protein 19B): Rnf19b<em1(IMPC)Ccpcz>/Rnf19b<em1(IMPC)Ccpcz>
- Rnf4 (ring finger protein 4): Rnf4<em1(IMPC)Ccpcz>/Rnf4<em1(IMPC)Ccpcz>
- Rnf5 (ring finger protein 5): Rnf5<tm1.1(KOMP)Vlcg>/Rnf5<tm1.1(KOMP)Vlcg>
- Robo1 (roundabout guidance receptor 1): Robo1<em1(IMPC)Mbp>/Robo1<em1(IMPC)Mbp>; Robo1<em1(IMPC)Mbp>/Robo1<+>
- Ryr1 (ryanodine receptor 1, skeletal muscle): Ryr1<tm1Tno>/Ryr1<tm1Tno> PMID:7515481
- Sack1h (scaffolding CK1 anchoring protein H): Fam83h<em1(IMPC)Ccpcz>/Fam83h<em1(IMPC)Ccpcz>
- Sall3 (spalt like transcription factor 3): Sall3<tm1.1(KOMP)Mbp>/Sall3<tm1.1(KOMP)Mbp>
- Sephs2 (selenophosphate synthetase 2): Sephs2<em1(IMPC)Mbp>/Sephs2<+>
- Slc25a1 (solute carrier family 25 (mitochondrial carrier, citrate transporter), member 1): Slc25a1<em1(IMPC)Kmpc>/Slc25a1<+>; Slc25a1<em1(IMPC)Kmpc>/Slc25a1<em1(IMPC)Kmpc>
- Slc26a9 (solute carrier family 26, member 9): Slc26a9<em1(IMPC)Mbp>/Slc26a9<+>; Slc26a9<em1(IMPC)Mbp>/Slc26a9<em1(IMPC)Mbp>
- Slc32a1 (solute carrier family 32 (GABA vesicular transporter), member 1): Slc32a1<tm1Bros>/Slc32a1<tm1Bros> PMID:16701208
- Snap25 (synaptosomal-associated protein 25): Snap25<tm1Mcw>/Snap25<tm1Mcw> PMID:11753414
- Snx10 (sorting nexin 10): Snx10<em1(IMPC)Mbp>/Snx10<em1(IMPC)Mbp>; Snx10<em1(IMPC)Mbp>/Snx10<+>
- Speer4f1 (spermatogenesis associated glutamate (E)-rich protein 4F1): Speer4f1<em1(IMPC)Mbp>/Speer4f1<+>; Speer4f1<em1(IMPC)Mbp>/Speer4f1<em1(IMPC)Mbp>
- Stac3 (SH3 and cysteine rich domain 3): Stac3<tm1a(KOMP)Wtsi>/Stac3<tm1a(KOMP)Wtsi> PMID:23626854
- Stmn2 (stathmin-like 2): Stmn2<em1(IMPC)Kmpc>/Stmn2<+>; Stmn2<em1(IMPC)Kmpc>/Stmn2<em1(IMPC)Kmpc>
- Strn4 (striatin, calmodulin binding protein 4): Strn4<tm1b(EUCOMM)Hmgu>/Strn4<tm1b(EUCOMM)Hmgu>
- Sugp1 (SURP and G patch domain containing 1): Sugp1<em1(IMPC)Mbp>/Sugp1<+>
- Suox (sulfite oxidase): Suox<em1(IMPC)Kmpc>/Suox<+>; Suox<em1(IMPC)Kmpc>/Suox<em1(IMPC)Kmpc>
- Tbc1d20 (TBC1 domain family, member 20): Tbc1d20<em1(IMPC)Mbp>/Tbc1d20<+>; Tbc1d20<em1(IMPC)Mbp>/Tbc1d20<em1(IMPC)Mbp>
- Tcirg1 (T cell, immune regulator 1, ATPase, H+ transporting, lysosomal V0 protein A3): Tcirg1<em1(IMPC)Ccpcz>/Tcirg1<em1(IMPC)Ccpcz>
- Tmcc2 (transmembrane and coiled-coil domains 2): Tmcc2<em1(IMPC)Mbp>/Tmcc2<em1(IMPC)Mbp>; Tmcc2<em1(IMPC)Mbp>/Tmcc2<+>
- Tmem132e (transmembrane protein 132E): Tmem132e<em1(IMPC)Kmpc>/Tmem132e<+>; Tmem132e<em1(IMPC)Kmpc>/Tmem132e<em1(IMPC)Kmpc>
- Tmem17 (transmembrane protein 17): Tmem17<em1(IMPC)Kmpc>/Tmem17<+>; Tmem17<em1(IMPC)Kmpc>/Tmem17<em1(IMPC)Kmpc>
- Tomm6 (translocase of outer mitochondrial membrane 6): Tomm6<tm1a(KOMP)Wtsi>/Tomm6<tm1a(KOMP)Wtsi>
- Tph2 (tryptophan hydroxylase 2): Tph2<em1(IMPC)Mbp>/Tph2<+>; Tph2<em1(IMPC)Mbp>/Tph2<em1(IMPC)Mbp>
- Tshz3 (teashirt zinc finger family member 3): Tshz3<tm1Lafa>/Tshz3<tm1Lafa> PMID:18776146
- Tulp4 (TUB like protein 4): Tulp4<em1(IMPC)Mbp>/Tulp4<em1(IMPC)Mbp>; Tulp4<em1(IMPC)Mbp>/Tulp4<+>
- Wdr11 (WD repeat domain 11): Wdr11<em1(IMPC)Mbp>/Wdr11<+>; Wdr11<em1(IMPC)Mbp>/Wdr11<em1(IMPC)Mbp>
